# abnormal cd8-positive, alpha beta t cell morphology

Organism: Mus musculus (genes given as human orthologs)
Source: Harmonizome dataset MPO Gene-Phenotype Associations
Set type: phenotype
Association: gene-phenotype associations from phenotyping studies of knockout mice
Measurement: association by various assays depending on phenotype

any structural anomaly of the regulatory subset of T lymphocytes that are involved in MHC class I restricted interactions (Mammalian Phenotype Ontology, MP_0005010)

Genes (227):
CCR1, NCR1, SPI1, ID2, CYLD, TAP2, CIITA, SIGLEC1, CCR6, CD70, PSMB9, SH2D1A, DCK, DOCK8, HAVCR1, ADRM1, HAX1, LBR, CD3G, SASH3, RHOH, VAV1, RUNX3, HLA-DQA1, PIGR,
SPTA1, FOXN1, LRFN2, B2M, E2F1, P2RX5, IFNGR1, PRKDC, BCL11B, CXCL10, SACK1G, DLL1, ELK4, NDST3, TOX, PEDS1, PBX1, CCR5, HLA-A, ITPKB, TNF, TRIB2, ITGAM, PDCD1LG2, MSI2,
CD19, LY75, PPP5C, RUVBL2, HP1BP3, NR3C1, TAP1, BCL11A, CD4, IRF1, RAG2, NEDD4, G6PC2, CLEC4G, ABCB1, ZAP70, RORC, SLCO1A2, NCOA3, RRAS, IL2RG, TNFRSF21, HCST, STK4, LEPR,
TXNIP, DIAPH1, BLNK, BCLAF1, DNAJC15, PDCD1, FBXO7, CCR2, RASGRP1, KMT5B, KDELR1, CCR4, CD274, S1PR1, IL15, IL23A, CRTAM, IL15RA, HIVEP2, MCL1, PNP, NR1D2, NPY1R, FOXP3, IL7R,
NFKB2, PLA2G10, CYTIP, SIRT1, ARL4D, TESPA1, ITGAL, TMEM127, MPZL2, CORO1A, BMF, GPR15, TNFAIP3, TAPBP, SYK, RASSF2, GIMAP1-GIMAP5, ABCG1, CADM1, ZBTB1, PRKCQ, IL6ST, MMP19, CDKN2A, CTSV,
RNF8, EPM2A, BBC3, BCL2, PIK3CG, PSMB10, CPAP, SPNS2, LCP2, CD74, CD3D, ESR1, LIG4, ZBTB7B, RPL22, SGMS1, NCAPH2, BTK, THEMIS, NFKBIA, ITK, TCF12, PITX3, DOCK2, CHD7,
CDK6, ZEB1, RGS3, DCLRE1C, CD3E, PIK3C2A, LGALS3, PTGER1, IGHM, BCL6B, IL7, CD8B, CD8A, DGKZ, KAZN, HMGN5, ETS1, AKAP9, MTOR, CD247, PRKCH, CD44, EBAG9, TICAM1, HLA-DQB1,
LAIR1, MAVS, HLA-G, GPER1, FOXP2, PRSS50, SERPINB9, JAK3, RAG1, NLRC5, LCK, BCL2L11, PAX1, PRMT3, SGPL1, ITGAD, ATM, SIT1, TOM1L2, ST8SIA1, SATB1, IL2, SLC39A3, STAT6, STAT5B,
TBX21, FAS, NCKAP1L, CLEC10A, SETD1A, IL2RB, IFNG, PPM1D, TPP2, PTPRC, PSMB11, PTPN22, TCF7, RBBP7, ARHGEF6, GRAP2, ZNF335, CARD11, HELLS, LAT, RASA3, UNC13D, ACP2, BHLHE40, BACH2,
GCLC, LAG3

Link: http://www.informatics.jax.org/searches/Phat.cgi?id=MP:0005010
